pontocerebellar hypoplasia type 4
Rattus norvegicus, Rat Genome Database disease ontology annotations

A pontocerebellar hypoplasia that is characterized by progressive microcephaly, hypertonia, myoclonus, seizure and early lethality, has material basis in autosomal recessive inheritance of mutation in the TSEN54 gene.

Identifier: DOID:0060273
Synonyms: fatal infantile encephalopathy with olivopontocerebellar hypoplasia; olivopontocerebellar hypoplasia lethal type; PCH4; Young McKeever Squier syndrome
Parent terms: is a pontocerebellar hypoplasia
Evidence codes: ISO sequence orthology

Genes annotated directly (1):
- Tsen54 (tRNA splicing endonuclease subunit 54): ISO from OMIM; ISO from ClinVar PMID:18414213
